# Diabetic Ketoacidosis

Organism: Homo sapiens
Source: Harmonizome dataset HuGE Navigator Gene-Phenotype Associations
Set type: phenotype
Association: gene-phenotype associations by automated GWAS curation
Measurement: genetic association by text-mining

OMIM mapping confirmed by DO. [SN]. (Human Disease Ontology, DOID_1837)

Genes (11):
ACP1, CTLA4, G6PD, HLA-DQA1, HLA-DQB1, HLA-DRB1, HNF1A, MT-TL1, NEUROG3, PAX4, PTPN22
